antigen processing and presentation of endogenous peptide antigen via MHC class I
Macaca mulatta, Gene Ontology annotations

The process in which an antigen-presenting cell expresses a peptide antigen of endogenous origin on its cell surface in association with an MHC class I protein complex. The peptide antigen is typically, but not always, processed from a whole protein. Class I here refers to classical class I molecules.

Identifier: GO:0019885
Synonyms: endogenous peptide antigen processing and presentation via MHC class I
Parent terms: is a antigen processing and presentation of peptide antigen via MHC class I; is a antigen processing and presentation of endogenous peptide antigen
Child terms with annotated genes: antigen processing and presentation of endogenous peptide antigen via MHC class I via ER pathway (20)
Aspect: biological process
Evidence codes: IEA electronic annotation

Genes annotated directly: involved in, IEA (8):
TAP2, B2M, PSMB8, MAMU-DOB, ERAP1, TAPBP, IDE, ERAP2

Further genes annotated to more specific terms (20):
- A0A5F7Z919
- A0A5F8A6E2
- A0A5F8AGU7
- AZGP1 (alpha-2-glycoprotein 1, zinc-binding)
- H9H2Y6
- H9H333
- LOC100426197 (class I histocompatibility antigen, Gogo-B*0101 alpha chain)
- LOC106995452 (saoe class I histocompatibility antigen, A alpha chain-like)
- LOC106998081 (UL-16 binding protein 5)
- LOC694076 (UL16-binding protein 6)
- LOC694135 (UL16-binding protein 3)
- LOC694341 (UL16-binding protein 1)
- LOC694372 (class I histocompatibility antigen, Gogo-B*0103 alpha chain-like)
- LOC694466 (UL16-binding protein 2)
- LOC694600 (UL16-binding protein 2)
- LOC719702 (HLA class I histocompatibility antigen, B-46 alpha chain-like)
- LOC720132
- MAMU-A3 (major histocompatibility complex, class I, A)
- MAMU-E (major histocompatibility complex, class I, E)
- MAMU-F (major histocompatibility complex, class I, F)
